Gene set: TCGA EYA1 high related genes in BRCA, dataset: b8249c4cb70c7ad2779b5ba8972cfa46
Species: Homo sapiens
Database: Enrichr library Enrichr Users Contributed Lists 2020
Set type: gene lists contributed by users
Resource: https://maayanlab.cloud/Enrichr

Genes (229):
XPNPEP3, PTPN1, NUP50, SETX, STK35, UGCG, NIPA2, USO1, INVS, CEP78, CERK, SLC47A2, TAS2R36, TMED7-TICAM2, FMN1, LARP1, FAXDC2, SEC24A, SLC30A5, HSPA12A, SFTPB, TTI1, PARP11, TRIM31, B3GALT5,
OSER1, PGA3, KLRC4, MTPAP, ABI3BP, PIP5K1A, ZNFX1, DSN1, XPOT, PRR14L, PPP1R3D, TAS2R30, PIK3CA, RTL6, SRP68, SLC26A11, BTBD1, DPP10, SMARCA5, STK3, GFPT1, SLC9A8, PMCHL2, PMCHL1, FAM219B,
OR5C1, PDS5A, OR52L1, PRRC1, RBL1, GOLGA3, ANKHD1, IGSF5, OR52W1, FSIP1, CCDC196, NPY1R, PANX2, HACD3, NPLOC4, TMED7, CRACR2A, RPAP1, AFG2A, RNF4, SYCP2, TAS2R19, DPM1, TAS2R20, CDH12,
ALG12, DGKK, MDM2, TMEM263, PPAT, IPO7, ARHGAP11A, TMED2, METAP1D, EDC3, SLC30A9, TAS2R43, STAU1, SEPSECS, UBE2K, PCGF5, DENND5A, STK26, RBM12, EPS15L1, MRPL58, RAVER2, CCPG1, PIM3, TAS2R33,
LGALS3BP, BLOC1S6, SEC31A, YWHAZ, JOSD1, CRKL, ZNF451, SMIM14, TMA16, RPTOR, BRI3BP, EIF2S2, GRSF1, PLSCR1, NOAZFP, SPECC1L, KLF3, PRELID3B, PPP4R1, CDR1, ADH5, SEC24D, ANKHD1-EIF4EBP3, YIPF5, COPB1,
PVR, ADNP2, FAM114A1, ZNF367, FBXL5, NAF1, NUP54, NSD2, MYL1, FAM53C, NCOA6, HCN1, GATA4, ANP32E, OR2A5, LIN9, THBS1, PGA4, TEX14, MASTL, DDX4, ABRAXAS1, ZBTB34, PGA5, ALG11,
GZF1, OR56B1, GLCCI1, TXNRD1, DNAJC25, WDR72, NORAD, SCRN1, HNF4G, P2RX4, GALK2, EPHA8, DLG5, ZCCHC4, GTF2H2, ZSCAN29, RPN2, IL31, GTF2H2C, EIF4E, CLINT1, RBBP9, CENPU, UBA6, PIR,
ADM2, OR52L2P, TAS2R46, IL17RB, CNTFR, ITCH, TUBGCP4, STAM, NCOA3, SLC25A52, SLC47A1, PLOD2, SLC25A25, LIN54, NXPH2, NFXL1, PCYT1A, NRAP, TAS2R50, DDIT4L, AIFM2, HELZ2, HMGB2, HNRNPDL, DNAJC25-GNG10,
TMED6, KLHL8, SLC25A51, AP4E1, GLO1, ZNF516, PMCH, PTCHD4, ADRB1, FGFR3, TAS2R45, BCL2L13, TAS2R31, BRD1, SRP72, NPFFR2, UQCC1, LAP3, AKAIN1, GTF2H2C_2, RFC1, ASIC5, KLRC1, NPTXR, WDR45B,
PSMA1, NOCT, WDR55, PRTN3
